# plasma membrane selenite transport

Organism: Mus musculus
Source: Gene Ontology annotations
Aspect: biological process
Evidence codes: IDA direct assay; IEA electronic annotation; ISO sequence orthology

The directed movement of inorganic selenite (HSeO3-1 at physiological pH) across a plasma membrane.

Genes annotated directly (1):
- Slc39a8 (solute carrier family 39 (metal ion transporter), member 8): involved in, IDA PMID:27166256; IEA; ISO

Identifier: GO:0097080
Synonyms: plasma membrane hydrogenselenite transport
Parent terms: is a transmembrane transport
